GO term: NADPH dehydrogenase activity
Species: Homo sapiens
Database: Gene Ontology annotations
Description: Catalysis of the reaction: NADPH + H+ + acceptor = NADP+ + reduced acceptor.
Identifier: GO:0003959
Parent terms: is a oxidoreductase activity, acting on NAD(P)H
Child terms with annotated genes: quinone reductase (NADPH) activity (5); NADPH dehydrogenase (quinone) activity (8)
Aspect: molecular function
Evidence codes: EXP inferred from experiment; IEA electronic annotation

Genes annotated directly (1):
- PYROXD1 (pyridine nucleotide-disulphide oxidoreductase domain 1): enables, EXP PMID:40069351; IEA

Further genes annotated to more specific terms (11):
- CRYZ (crystallin zeta)
- VAT1L (vesicle amine transport 1 like)
- CBR4 (carbonyl reductase 4)
- CBR1 (carbonyl reductase 1)
- NQO1 (NAD(P)H quinone dehydrogenase 1)
- CBR3 (carbonyl reductase 3)
- ADH4 (alcohol dehydrogenase 4 (class II), pi polypeptide)
- AIFM2 (AIF family member 2, ferroptosis suppressor)
- TP53I3 (tumor protein p53 inducible protein 3)
- VAT1 (vesicle amine transport 1)
- RTN4IP1 (reticulon 4 interacting protein 1)
